Organism: Macaca mulatta
Source: Gene Ontology annotations
Aspect: biological process
Evidence codes: IEA electronic annotation

Genes annotated directly (1):
- PLA2G3 (phospholipase A2 group III): involved in, IEA

GO term: positive regulation of mast cell differentiation
Any process that increases the rate, frequency or extent of mast cell differentiation, the process in which a relatively unspecialized myeloid precursor cell acquires the specialized features of a mast cell. A mast cell is a cell that is found in almost all tissues containing numerous basophilic granules and capable of releasing large amounts of histamine and heparin upon activation.
Identifier: GO:0060376
Parent terms: is a positive regulation of myeloid leukocyte differentiation; is a regulation of mast cell differentiation
Regulates: positively regulates mast cell differentiation
